# Lipodystrophy

Organism: Homo sapiens
Source: DisGeNET, all sources
Class: Disease or Syndrome

Score 0.3 or more (8):
AGPAT2, BSCL2, ZMPSTE24, POLD1, PPARG, CAVIN1, PARP2, LPIN1

Score 0.1 to 0.3 (101):
- EBF1 (EBF transcription factor 1)
- LMNA (lamin A/C)
- FBN1 (fibrillin 1)
- INSR (insulin receptor)
- CAV1 (caveolin 1)
- PIK3R1 (phosphoinositide-3-kinase regulatory subunit 1)
- PLIN1 (perilipin 1)
- PSMB8 (proteasome 20S subunit beta 8)
- AKT2 (AKT serine/threonine kinase 2)
- EMD (emerin)
- IGF1R (insulin like growth factor 1 receptor)
- PDGFRB (platelet derived growth factor receptor beta)
- PIK3CA (phosphatidylinositol-4,5-bisphosphate 3-kinase catalytic subunit alpha)
- WRN (WRN RecQ like helicase)
- CIDEC (cell death inducing DFFA like effector c)
- IFIH1 (interferon induced with helicase C domain 1)
- LMNB2 (lamin B2)
- ACTB (actin beta)
- ACTC1 (actin alpha cardiac muscle 1)
- ACTN2 (actinin alpha 2)
- ADAR (adenosine deaminase RNA specific)
- ALB (albumin)
- ATP6V1A (ATPase H+ transporting V1 subunit A)
- ATP6V1E1 (ATPase H+ transporting V1 subunit E1)
- COL3A1 (collagen type III alpha 1 chain)
- CRYAB (crystallin alpha B)
- DDOST (dolichyl-diphosphooligosaccharide--protein glycosyltransferase non-catalytic subunit)
- DES (desmin)
- DMD (dystrophin)
- DSG2 (desmoglein 2)
- FKTN (fukutin)
- FGFR1 (fibroblast growth factor receptor 1)
- FHL1 (four and a half LIM domains 1)
- FHL2 (four and a half LIM domains 2)
- FLNA (filamin A)
- FOS (Fos proto-oncogene, AP-1 transcription factor subunit)
- FUCA1 (alpha-L-fucosidase 1)
- KRAS (KRas proto-oncogene, GTPase)
- LAMA4 (laminin subunit alpha 4)
- LEP (leptin)
- LIPE (lipase E, hormone sensitive type)
- MYBPC3 (myosin binding protein C3)
- MYH6 (myosin heavy chain 6)
- MYH7 (myosin heavy chain 7)
- PLN (phospholamban)
- PMM2 (phosphomannomutase 2)
- PSEN1 (presenilin 1)
- PSEN2 (presenilin 2)
- PSMB4 (proteasome 20S subunit beta 4)
- PSMB9 (proteasome 20S subunit beta 9)
- RAF1 (Raf-1 proto-oncogene, serine/threonine kinase)
- SCN5A (sodium voltage-gated channel alpha subunit 5)
- SDHA (succinate dehydrogenase complex flavoprotein subunit A)
- SGCD (sarcoglycan delta)
- TAFAZZIN (tafazzin, phospholipid-lysophospholipid transacylase)
- TMPO (thymopoietin)
- TNNC1 (troponin C1, slow skeletal and cardiac type)
- TNNI3 (troponin I3, cardiac type)
- TNNT2 (troponin T2, cardiac type)
- TPM1 (tropomyosin 1)
- TTN (titin)
- VCL (vinculin)
- CSRP3 (cysteine and glycine rich protein 3)
- TCAP (titin-cap)
- BANF1 (barrier to autointegration nuclear assembly factor 1)
- TAF1A (TATA-box binding protein associated factor, RNA polymerase I subunit A)
- USP8 (ubiquitin specific peptidase 8)
- ADIPOQ (adiponectin, C1Q and collagen domain containing)
- BAG3 (BAG cochaperone 3)
- ABCC9 (ATP binding cassette subfamily C member 9)
- CAP2 (cyclase associated actin cytoskeleton regulatory protein 2)
- NEBL (nebulette)
- RNASEH2A (ribonuclease H2 subunit A)
- TXNRD2 (thioredoxin reductase 2)
- POLR3A (RNA polymerase III subunit A)
- LDB3 (LIM domain binding 3)
- TREX1 (three prime repair exonuclease 1)
- B4GALT7 (beta-1,4-galactosyltransferase 7)
- DOLK (dolichol kinase)
- SYNE2 (spectrin repeat containing nuclear envelope protein 2)
- SYNE1 (spectrin repeat containing nuclear envelope protein 1)
- ATP6V0A2 (ATPase H+ transporting V0 subunit a2)
- SAMHD1 (SAM and HD domain containing deoxynucleoside triphosphate triphosphohydrolase 1)
- ANKRD1 (ankyrin repeat domain 1)
- SLC25A24 (solute carrier family 25 member 24)
- GMNN (geminin DNA replication inhibitor)
- RBM28 (RNA binding motif protein 28)
- SLC29A3 (solute carrier family 29 member 3)
- GATAD1 (GATA zinc finger domain containing 1)
- PRDM16 (PR/SET domain 16)
- CDH23 (cadherin related 23)
- TMEM43 (transmembrane protein 43)
- RNASEH2B (ribonuclease H2 subunit B)
- PPCS (phosphopantothenoylcysteine synthetase)
- CLMP (CXADR like cell adhesion molecule)
- SPRTN (SprT-like N-terminal domain)
- RNASEH2C (ribonuclease H2 subunit C)
- MYPN (myopalladin)
- OTULIN (OTU deubiquitinase with linear linkage specificity)
- NEXN (nexilin F-actin binding protein)
- RBM20 (RNA binding motif protein 20)

Score below 0.1, mostly text-mined (117):
- TNF (tumor necrosis factor)
- APOC3 (apolipoprotein C3)
- GH1 (growth hormone 1)
- IL18 (interleukin 18)
- TYMS (thymidylate synthetase)
- FGF21 (fibroblast growth factor 21)
- APOE (apolipoprotein E)
- FAS (Fas cell surface death receptor)
- CD68 (CD68 molecule)
- CRP (C-reactive protein)
- DAPK3 (death associated protein kinase 3)
- ESR2 (estrogen receptor 2)
- HLA-B (major histocompatibility complex, class I, B)
- IFNG (interferon gamma)
- IGF1 (insulin like growth factor 1)
- IL1A (interleukin 1 alpha)
- CXCL8 (C-X-C motif chemokine ligand 8)
- KCNJ6 (potassium inwardly rectifying channel subfamily J member 6)
- SERPINE1 (serpin family E member 1)
- CCL2 (C-C motif chemokine ligand 2)
- SREBF1 (sterol regulatory element binding transcription factor 1)
- CNBP (CCHC-type zinc finger nucleic acid binding protein)
- MFN2 (mitofusin 2)
- RETN (resistin)
- ZGPAT (zinc finger CCCH-type and G-patch domain containing)
- AGL (amylo-alpha-1,6-glucosidase and 4-alpha-glucanotransferase)
- AGRP (agouti related neuropeptide)
- CACNA1S (calcium voltage-gated channel subunit alpha1 S)
- CASP3 (caspase 3)
- CD38 (CD38 molecule)
- CD59 (CD59 molecule (CD59 blood group))
- CDKN1C (cyclin dependent kinase inhibitor 1C)
- CRABP2 (cellular retinoic acid binding protein 2)
- CTNNB1 (catenin beta 1)
- GADD45A (growth arrest and DNA damage inducible alpha)
- DIO2 (iodothyronine deiodinase 2)
- EGF (epidermal growth factor)
- SLC29A1 (solute carrier family 29 member 1 (Augustine blood group))
- ESR1 (estrogen receptor 1)
- FABP4 (fatty acid binding protein 4)
- FSHB (follicle stimulating hormone subunit beta)
- FSHR (follicle stimulating hormone receptor)
- GPC3 (glypican 3)
- GOT2 (glutamic-oxaloacetic transaminase 2)
- GRN (granulin precursor)
- NR3C1 (nuclear receptor subfamily 3 group C member 1)
- HFE (homeostatic iron regulator)
- HLA-DPB1 (major histocompatibility complex, class II, DP beta 1)
- SLC29A2 (solute carrier family 29 member 2)
- IL1B (interleukin 1 beta)
- IL4 (interleukin 4)
- IL6 (interleukin 6)
- IL7R (interleukin 7 receptor)
- IL10 (interleukin 10)
- INS (insulin)
- LEPR (leptin receptor)
- LHB (luteinizing hormone subunit beta)
- LPL (lipoprotein lipase)
- MDM2 (MDM2 proto-oncogene)
- NR3C2 (nuclear receptor subfamily 3 group C member 2)
- MTHFR (methylenetetrahydrofolate reductase)
- NEDD8 (NEDD8 ubiquitin like modifier)
- CNOT3 (CCR4-NOT transcription complex subunit 3)
- NPY (neuropeptide Y)
- NUCB2 (nucleobindin 2)
- PAEP (progestagen associated endometrial protein)
- REG3A (regenerating family member 3 alpha)
- PCK1 (phosphoenolpyruvate carboxykinase 1)
- PCYT1A (phosphate cytidylyltransferase 1A, choline)
- PIK3CB (phosphatidylinositol-4,5-bisphosphate 3-kinase catalytic subunit beta)
- PIK3CD (phosphatidylinositol-4,5-bisphosphate 3-kinase catalytic subunit delta)
- PIK3CG (phosphatidylinositol-4,5-bisphosphate 3-kinase catalytic subunit gamma)
- PML (PML nuclear body scaffold)
- PPARA (peroxisome proliferator activated receptor alpha)
- PREP (prolyl endopeptidase)
- PTPN6 (protein tyrosine phosphatase non-receptor type 6)
- PTPRC (protein tyrosine phosphatase receptor type C)
- RARRES2 (retinoic acid receptor responder 2)
- RBP2 (retinol binding protein 2)
- REN (renin)
- RP9 (RP9 pre-mRNA splicing factor)
- SAT1 (spermidine/spermine N1-acetyltransferase 1)
- SCD (stearoyl-CoA desaturase)
- CCL3 (C-C motif chemokine ligand 3)
- SLC16A2 (solute carrier family 16 member 2)
- TCP1 (t-complex 1)
- NR0B2 (nuclear receptor subfamily 0 group B member 2)
- HDAC3 (histone deacetylase 3)
- ARTN (artemin)
- SLC28A2 (solute carrier family 28 member 2)
- SLC28A1 (solute carrier family 28 member 1)
- DLGAP1 (DLG associated protein 1)
- LONP1 (lon peptidase 1, mitochondrial)
- LPIN2 (lipin 2)
- FGF19 (fibroblast growth factor 19)
- AGPAT1 (1-acylglycerol-3-phosphate O-acyltransferase 1)
- FERMT2 (FERM domain containing kindlin 2)
- PDAP1 (PDGFA associated protein 1)
- MMRN1 (multimerin 1)
- SMUG1 (single-strand-selective monofunctional uracil-DNA glycosylase 1)
- PTPN22 (protein tyrosine phosphatase non-receptor type 22)
- RNU1-1 (RNA, U1 small nuclear 1)
- FETUB (fetuin B)
- ANGPTL3 (angiopoietin like 3)
- NDUFA13 (NADH:ubiquinone oxidoreductase subunit A13)
- ADIPOR1 (adiponectin receptor 1)
- METTL9 (methyltransferase 9, His-X-His N1(pi)-histidine)
- ANGPTL4 (angiopoietin like 4)
- ARL15 (ARF like GTPase 15)
- STAB2 (stabilin 2)
- PNPLA2 (patatin like domain 2, triacylglycerol lipase)
- SLC28A3 (solute carrier family 28 member 3)
- XYLT2 (xylosyltransferase 2)
- LMF1 (lipase maturation factor 1)
- REEP1 (receptor accessory protein 1)
- ADIPOR2 (adiponectin receptor 2)
- FITM2 (fat storage inducing transmembrane protein 2)

UMLS: C0023787
